GO term: DNA strand invasion
Species: Homo sapiens
Database: Gene Ontology annotations
Description: The process in which the nucleoprotein complex (composed of the broken single-strand DNA and the recombinase) searches and identifies a region of homology in intact duplex DNA. The broken single-strand DNA displaces the like strand and forms Watson-Crick base pairs with its complement, forming a duplex in which each strand is from one of the two recombining DNA molecules.
Identifier: GO:0042148
Synonyms: Rad51-mediated strand invasion; strand invasion
Parent terms: is a DNA metabolic process; part of DNA recombination
Child terms with annotated genes: meiotic strand invasion (1)
Aspect: biological process
Evidence codes: IBA biological aspect of ancestor; IDA direct assay

Genes annotated directly (4):
- DMC1 (DNA meiotic recombinase 1): involved in, IBA
- RAD51 (RAD51 recombinase): involved in, IDA PMID:27694622; IBA
- RAD51D (RAD51 paralog D): involved in, IDA PMID:11834724; IBA
- XRCC2 (X-ray repair cross complementing 2): involved in, IDA PMID:11834724; IBA

Further genes annotated to more specific terms (1):
PSMC3IP
